Compound: monzosertib
Species: Homo sapiens
Database: Probes & Drugs

Targets (5):
- CDC7 (cell division cycle 7): inhibitor; biochemical pActivity 8.62; cellular pActivity 7.36
- CLK1 (CDC like kinase 1): biochemical pActivity 6.68
- CLK2 (CDC like kinase 2): biochemical pActivity 6.6
- GSK3A (glycogen synthase kinase 3 alpha): biochemical pActivity 6.66
- PIM1 (Pim-1 proto-oncogene, serine/threonine kinase): biochemical pActivity 7.49
